# NFYA (nuclear transcription factor Y subunit alpha) (part 1 of 9)

Organism: Homo sapiens
Source: GTRD 20.06
Method: at least one ChIP-seq meta-cluster of the factor in the promoter, -1000 to +100 bp from the transcription start site

Bound genes (23704):
ENSG00000232553, DHRS9, TRIM11, PHF14, TMEM89, AC018521.3, GLB1L, CPNE1, ENSG00000244560, SLC25A27, TRIP12, LCLAT1, SPDYC, AFG2A, ATG12, RBBP6, ERO1B, ENSG00000268992, CCT3, C7orf57, INTS6L, ENSG00000236153, OSGIN2, RAD9A, IDH3G,
PHACTR1, STAU2, ACTL6B, UCK2, ENSG00000215440, AC004637.1, AC108025.1, GHRL, RPL12, ENSG00000234355, RASGRF2, ENSG00000234016, ENSG00000247317, ENSG00000260093, KCNK10, CNIH3-AS2, TPP2, ENSG00000213080, ENSG00000258653, RPL27P3, PI4KB, BIN3, XAF1, ENSG00000261431, SCLT1,
ARHGEF11, NAE1, MXI1, PRKG2, ENSG00000229106, LOC124904535, RC3H1-DT, AP002802.1, LRGUK, PPP1R13B, CFL1P1, KCTD9, PRMT7, ZSWIM4, RSPH4A, ZNF596, AC007686.3, ACAD9, LSM1, NXPH4, TOMM40L, POLI, TIAL1, SLC6A12, FICD,
CTH, ENSG00000253348, ANKRD54, RTEL1P1, TMED3, P2RX4, CDH22, MYO5C, NLRP1, YPEL1, OSM, MYCNOS, MOCS1, ZNF35, AC009716.1, ISY1, TPST2P1, RASSF1-AS1, ENSG00000235415, AL033528.2, HCG25, MIR1202, SAMSN1, TEAD1, ENSG00000261575,
ENSG00000267348, ACP5, LOC105372165, MIR572, PA2G4, ACTL6A, FKTN, FAM120C, LINC02323, ZNF24, ABCD1, STEAP1, AL359915.1, ENSG00000267321, ENSG00000229249, ENSG00000267129, IDH1-AS1, RNF128, ENSG00000271414, ZNF302, SIAH1, MYCBP2, ZNF341-AS1, TLL1, LINC02218,
TOPAZ1, TPRG1LP1, TDRKH-AS1, TCOF1, TRMU, ENSG00000229703, ARCN1, ENSG00000250222, CALD1, ARSB, GJB2, AC004803.1, NRDC, HPCAL1, SYNE4, CNTNAP2, C9orf50, PACSIN2, DDC, TARDBP, ENSG00000226435, PRKCSH, SFXN3, LOC100419506, ARFGEF3,
SF3B6, AL133492.1, DYNC2I2, TBXA2R, RN7SL32P, AL161937.1, SHISAL1, CCDC175, AC079949.1, SLC35F6, ENSG00000203761, ATP1B1, ZNF10, NDC80, MB21D2, F12, AC073050.1, ZSCAN5A, BORA, NHEJ1, LIPT2, AL445490.1, PELP1-DT, AC007272.1, PANX2,
ENSG00000279152, TMCO1, HTATIP2, CARD9, EFNA4, ENSG00000250202, DOCK9, RNF11, LOC403312, LCMT1, LETR1, POGK, HSPB3, RAB24, CD7, CCDC149, AC120042.2, TBC1D30, ENSG00000224318, AC091736.1, COA3, LOC102723566, SUPT16H, GASK1B-AS1, ORC6,
ENSG00000228283, C1orf146, PIGK, AKT1, CHMP3, ZNF25, ALDH9A1, ACCSL, SDE2, ACVR2B, SLC43A2, MRPS5, TNFRSF12A, TMEM87B, ST3GAL6, LAIR1, LOC124905349, LUC7L3, LYZL4, PTOV1, SOWAHD, ENSG00000230690, RALB, F2RL1, LOC122455340,
ENSG00000232200, IQCK, ENSG00000223617, PTTG1IP, EDNRA, ONECUT1, PDCD2, PFN4, PPP1R14B, FARSA-AS1, MIR4754, TRPA1, COA4, AC004908.2, HIF1A-AS3, ECSIT, DTX3L, AS3MT, AC245052.1, ARHGAP45, SYT14, TRMT112, HMGN1P32, UBOX5, CCL4,
FAM131A, ENSG00000272692, RAB3GAP2, LAMB3, CDC42SE1, ENSG00000124224, CEP19, LSM8, MIR6080, ENSG00000261719, AC093702.1, UNG, GAN, LOC124901405, PALM3, EXOC4, PTPRD-DT, RAB30, AC023310.4, ATP6V1C2, SCNN1B, AC090922.1, CACNB3, ENSG00000271192, CRTAP,
MDFIC, AP002358.1, RNF141, PRR5, AC025539.1, GJB3, ENSG00000224361, RNA5SP359, SLC31A2, AC064801.1, AC005597.1, ENSG00000279886, HAX1, ZFPL1, BMP8B, SAMD9, ALDH1L2, COMMD5, CSRNP2, PRUNE2, PSMD7, TECPR2, AC011445.2, FBXL6, ISL1,
C9orf43, DOK3, ENSG00000262099, HSD11B1-AS1, AC211433.2, UBALD2, AL512380.2, MIR6749, DLGAP1-AS3, MORC4, DEFA7P, TGIF1, WIPF1, DPP10, CENPV, AKNA, PPP1R12A-AS1, EZR, VEGFA, TOMM40P4, CDX1, AC106739.1, CMPK1, DENND5B-AS1, SNORD55,
EZH1, LINC02623, ENSG00000258197, ENSG00000267352, AC026471.1, RNF139, RNVU1-27, ADGRB1, ENSG00000254706, VPS33A, ENSG00000253840, C3AR1, HBS1L, GIPC2, FENDRR, RTN3, H2AC8, ARFIP2, SOAT2, NUP133, TUBA1B, SIX4, PREPL, ENSG00000185221, CMTM1,
AMN1-AS1, OVCA2, ARHGEF25, ENSG00000111671, POMGNT2, PTS, SERINC5, TGM2, LRRC37A7P, B3GAT2, CUEDC1, SPTLC2, MIR150, MROH8, AC008734.2, TCF3, NEUROD1, GXYLT2, ZYG11B, HCAR3, ENSG00000283549, SLC9B2, ENSG00000267519, SMAD2, LOC107985789,
TRAF3, MIR223HG, MINDY4B, DNAH1, ENSG00000231424, LOC124900560, CCDC186, AC092171.4, OASL, HSPA2-AS1, STARD13, AL442128.2, PIK3C2B, NKAIN3, ZNF385C, ENSG00000225506, UTP20, CHAMP1, RN7SL241P, SYT2, LRG1, AC040169.3, ENSG00000267598, CTSK, PGGT1B,
NACC2, USF1, AL662844.4, RN7SL284P, NRBP1, AGBL5-AS1, ENSG00000238061, ENSG00000254344, ZAR1, SLC25A24, ENSG00000232135, RNU1-55P, TUSC1, RNU7-182P, H2AC4, ACTA1, ENSG00000279711, COL9A3, UNK, ENSG00000268173, PTCD1, TADA2A, ENSG00000267648, COX6CP18, ENSG00000260657,
JPH1, ZCCHC2, AGBL3, PPP1R14A, THAP1, FABP6, AC009961.1, AC016394.2, ENSG00000254779, ZNF678, PDCD1, BNIP2, KIAA1143, AC008494.3, HIGD2A, INSIG1-DT, TASOR2, CASP6, YPEL3-DT, CLEC4OP, LARP4B, SOX2-OT, PPP1R9A, FAHD2A, HAT1,
DMTN, FHOD1, COQ10A, ENSG00000251203, LATS2, ENSG00000279322, DNAJB3, VTI1A, ZAP70, PPATP1, LOC100418723, SH3GL3, PRKAG2, COX19, PCDHA5, MISP3, EML6, AC133552.5, HSPH1, PSMD14-DT, KIF17, RNU6-805P, MIA3, ENSG00000239793, AP4M1,
ENSG00000237347, AC015802.4, GPA33, AC116351.2, BMS1P4-AGAP5, ENSG00000223538, AF213884.3, ENSG00000186301, TMEM51, ENSG00000226756, ENSG00000269242, GPHB5, EDIL3-DT, DCLRE1A, RACK1, LINC02572, AL928921.1, SSB, LOC105370921, GATAD2A, ENSG00000266929, STK11IP, AKR1D1, LINC02882, ENSG00000248590,
SDCBP2-AS1, TPP1, PMS2P3, ATL2, MTF1, ITPA, CDSN, ADAM33, GPN2, OXA1L-DT, SPATA16, ENSG00000229435, NR2F1-AS1, DSG2, CCDC167, LBX2-AS1, AGBL4, SNAI1, AC008667.3, GCHFR, SACK1G, CEP41, RSPO2, ENSG00000267658, ENSG00000231711,
TMEM42, PSMA3, NUDT8, AP001267.2, ENSG00000225642, IL36RN, SOWAHA, PLAGL1, ATF7, NEFM, ENSG00000268849, RAB3A, THRA, ZBTB17, MIR4749, PTPRO, AKR7A2, ENSG00000225693, ENSG00000236200, BSDC1, ENSG00000258881, AURKC, DDX11L5, PLA2G4D, KLF16,
PDCD10, STXBP5, ENSG00000280299, QSOX1, GOLGB1, SNIP1, MBD4, SYMPK, TRH, ENSG00000272865, MTFMT, GDF15, TNC, NBPF11, UPF3B, AL049597.2, RPS12P13, RIBC1, YBX1P4, AL355310.3, CCDC146, C19orf48P, GARIN5A, CSF1, GHET1,
TIMP1, AC093512.1, NCOA1, AL157762.1, NADK, SEC62, SLC60A2-DT, CPSF2, NTPCR, AC112176.1, RAI14, RPS10-NUDT3, ENSG00000281880, RAB6B, ENSG00000281126, ENTR1, PSAT1, DPYSL5, NANS, AC010271.2, ZNF212, PNMA8A, GABARAPL3, IST1, SGSM2,
MT1X, PIK3R5, S100A6, AC104002.3, YTHDC2, ZNF589, GPBP1L1, ACVRL1, ENSG00000256028, METTL3, UQCRH, ENSG00000233588, UBE2F, EIF3I, NLRP7, LRRC51, AC092117.1, HOXC-AS1, DXO, ENSG00000234142, NRAS, ENSG00000228519, PPP3CB-AS1, MDN1, ZNF583,
AC127496.5, ENSG00000260213, ENSG00000260219, SCML2, DARS2, ENSG00000240338, AC091180.3, MIR3197, PIGX, NDUFA6, NMRK2, HSD17B4, CIT, ZNF776, MIR7-2, XPO6, ZNF845, FAM167B, SLC14A2, ENSG00000276609, ZNF174, PRSS27, ZBTB2, CIZ1, ZSCAN23,
B3GALT4, TRIML2, CEACAM4, TRNAU1AP, MIR140, ABCB6, LOC101928053, AKNAD1, NR1I2, NUTF2, AC068413.1, RARRES1, CDH11, TPSD1, ANTXR1, ZDHHC17, AL133499.1, SLC35E3, AL023881.1, MIA, HOXA3, PPP1R3F, ADGRE3, AGER, MIR623,
GPR166P, LINC00163, AFG3L2, VIRMA-DT, ACSS3, SKOR2, VPS13C, ENSG00000272657, PUDP, ENSG00000228261, AC069209.1, MYO1C, SLC16A12, ENSG00000268267, AP001505.1, STOX1, PPP1R9B, DUOXA2, ZNF595, CD63-AS1, OXNAD1, KIAA2013, ENSG00000235734, MIR182, INTS5,
FAM107A, RBM15, UBQLN4, ENSG00000244561, RIC3-DT, AP3D1, ENSG00000233871, MUC5B, SRBD1, ENSG00000260565, ENSG00000276958, ADA, LCORL, VCAN, AC009041.1, CWC15, ENSG00000233854, EFNB3, RTN4RL1-AS1, GAS1RR, ENSG00000243280, INSR, FREM3, FBXL8, ENSG00000247199,
HSPA9, AC084262.1, G6PC3, ENSG00000251604, MEDAG, USP38-DT, RNU2-63P, SH3GL1P1, EEF1B2P2, NDUFB10, IGF2, OTOP1, ENSG00000214812, DNAI7, PPM1J, MAP6D1, CRKL, AL137802.2, HTR7, RNU5A-1, KPNB1, PLEKHA8P1, LOC100421259, FAM168A, MRLN,
BICRAL, AC104187.1, CISD3, AC093734.1, SVBP, POU4F1, NTAN1P2, KCNK7, KCNG2, TPRG1, UNC119B, ENSG00000270412, SORBS2, KLC1, TCL1A, ENSG00000276678, SYT15, LOXL2-AS1, ENSG00000256804, ARL14EP, ARFGAP1, AC008878.4, CYP2S1, EBF2, NIM1K,
EDC3, SNX21, ATP6V1C1, CAPN12, NIF3L1, LINC02734, LY6H, TWIST1, DAW1, GPRASP1, TOP6BL, MRTFA, TSPAN13, FUS, AP001094.2, H2BC9, FRY, AP001476.2, TP53TG1, SERGEF, ENSG00000105889, AL645608.2, TMEM169, SH2D7, ING1,
KLF7, LINC01843, UBE2E1, TENT4A, PCGF3, CDS2, TAFA4, AREG, SDF2, IFT54, OLFML2A, ARF4, FAM124B, ENSG00000230500, SMTN, PITX1, DPH6, HIC1, GABRD, SAMD4B, GLRX, UBE2DNL, H2AC7, ZNF890P, NMB,
ENSG00000282968, ENSG00000254114, RSPH3, TPPP, ZFAND2B, FBP1, GUCA2B, HMGXB4, ENSG00000279799, GOLGA5, SNORD95, SNORD110, ENSG00000269763, TUBGCP2, ABHD10, WEE1, LONRF2P1, GTF2H2C, TMEM219, NINJ2-AS1, ENSG00000257379, PSMC3IP, TMEM171, AP003419.2, ENSG00000235214,
ZNF571, CXCL16, PBRM1, SLC45A4-AS1, ENSG00000253633, ENSG00000267767, DCSTAMP, AC005632.3, NEUROD6, ENSG00000216753, LRRK2, RDH10-AS1, IKBKE, NEDD4, BNIP3L, ZMAT2, ZFP62, HCG18, LOXL1, ABCB9, ENSG00000275468, HSPA5-DT, RNF135, TMTC3, LOC105372430,
BSN, BCAR1P1, PDF, MIR6068, KNL1, AC006148.1, MRPS27, AC005909.1, ENSG00000247373, HS6ST1, ENSG00000237659, PUS7L, LRP6, ADAMTSL2, STX10, REPS2, SCNN1D, AC022146.2, NDUFA8, LOC780529, GOLT1B, MT-TI, AC027601.3, RFX2, ENSG00000223897,
HYAL3, RBM48, MBP, SNORA78, ENSG00000229658, AC099314.1, WHR1, TTPA, ZNF224, COMMD2, ENSG00000234548, ENSG00000226853, AC004528.1, KDM5D, BSN-DT, PLXNB2, GLMN, ENSG00000263125, MAEA, AFF3, PPP4R2, EPB41L3, POLR3A, SDSL, PDPR,
ENSG00000268797, ADAM29, AL356481.3, RBL2, ENSG00000268157, EEF1A2, SRM, RASGRF1, PELP1, UQCRB-AS1, ULK3, LOC112268176, ENSG00000215493, ST3GAL4, AC010525.1, SLC9A6, APTX, PRKG1-AS1, KRT18P53, LDHAL6B, LEFTY3P, SHKBP1, ZNF177, ENSG00000256164, HARBI1,
DHX33, ENSG00000255835, CKLF-CMTM1, GPR137C, MMP19, PARS2, POLR2H, PPAT, BAZ2A, RNU2-2, AC074212.1, ENSG00000165121, AC242426.3, MIR4773-2, INCENP, AC023790.2, ENSG00000280419, HDAC3, PRKRIP1, ENSG00000261439, AC246787.2, LGALS2, VAV1, MAN2B1, ENSG00000258790,
PRKCZ, LINC02579, GSK3B, FTH1P10, LOC115308161, ST13P19, DNAAF5, FAM86C1P, AL035701.1, ZNF625, TMEM240, FARS2, RAMAC, TRIM3, QPRT, GOLGA7B, RNPEP, KLHL31, PPP1R3C, SNORD15A, RGS12, BMP7, SCAMP4, Z95114.4, ENSG00000270354,
LINC02685, TTBK2, ENSG00000270513, DBIL5P2, NPHP3, CWC25, SMC1A, LOC101929609, AC061709.2, DIS3, SV2B, EXOC5P1, MRFAP1L1, SLC44A2, ZNF566-AS1, ZMYM4, POLR1E, CALCOCO2, USP6, ENSG00000271397, AAK1, LOC105370777, RNF13, SWSAP1, SRSF9,
CCNA1, MIR1238, TBX18, PNPLA4, ADCY3, DUSP18, PHF24, ENSG00000270607, TSPAN31, HOMER3, ILRUN-AS1, ENSG00000253227, NIFK, EPB41L4A, ENSG00000281273, EXTL3, TIMCC, SNORD86, ENSG00000283189, AC025262.1, CREB3L1, ENSG00000283065, CELF4, LGALS3, EMC7,
ZBTB11, IPO4, SNORA12, TPM2, PPDPF, HAUS5, ENSA, THAP7-AS1, ACAD10, PSMG4, ENSG00000174840, ENSG00000258957, KCNK1, KCNE1, POLH, LINC00635, KRABD4, GHRHR, LRRC37A5P, TPM3P9, SPTLC1, EGFL6, ENSG00000242358, EPHB1, SDHAF4,
ARHGAP19-SLIT1, ENSG00000250517, TTLL3, AC092574.2, SATB2, AC051619.4, ENSG00000249947, ENSG00000251112, PPP3CA-DT, ENSG00000259337, SNORC, ENSG00000228966, FKBP7, VLDLR, DDX55, NPEPPSP1, BEST2, WDR7, AC106782.5, DBR1, FPGT, TRMT10A, ENSG00000233143, ENSG00000272269, ENSG00000271071,
AP002807.1, BET1L, LMNA, SPATA13-AS1, ENSG00000223473, TSGA10, MED29, ENSG00000230994, RNU7-1, RN7SL606P, BLM, ENSG00000187172, ANKRD6, ENSG00000224565, SOS1, RN7SL346P, MRPS16, HYAL2, WIPF3, AL353052.2, PKD1L3, PIGBOS1, PACS2, STAMBP, VPS51,
RALBP1, PKIA, ZNF669, MPLKIP, ENSG00000267395, MIR2276, EXOC3L4, COL7A1, SMAD7, SPX, RNU6-781P, AL080276.2, PSENEN, ENSG00000254860, NRN1, PITX3, UBAP1, SSH3, CT47C1, AL139384.2, GDI2, UPF2, SSC5D, TERT, PEAK3,
NRXN3, ENSG00000258082, HECTD4, AL162231.2, SLC30A6, GJD2-DT, PRORP, ENSG00000214826, ENSG00000230612, PEG13, INPP5B, MIPOL1, DNTTIP2, NTN4, WDR55, PALD1, AC079305.1, RNA5SP503, DNAJC10, AC010205.1, VAMP7, TTLL10-AS1, BLOC1S2, TMEM132B, UFD1-AS1,
ACLY, SOX6, LOC392145, OPA1, PTPRM, RAB11FIP4, SNX24, AC132216.1, SCAMP5, FGF16, TMEM164, ENSG00000280311, ARMC8, PACS1, AL138831.1, ENSG00000279700, AL807752.2, RNF213-AS1, ENSG00000249363, AC005262.2, PEX1, ZFX-AS1, KCNJ15, LSG1, SLC25A46,
ERRFI1, DNAI3, ENSG00000274468, KRT8P3, TRPC2, APOBR, RRM1, AC087289.5, MRPL57, CYP2E1, GRIK1, NCSTN, CBLN3, ENSG00000266955, NAA50, H3C10, ENSG00000253653, ZNF442, CBLN4, TRIM9, TMBIM4, FSIP1, ENSG00000224677, COX5A, HSPG2,
KCNJ16, ZC3H4, ZXDC, ENSG00000227227, ENSG00000216307, EIF3J-DT, SCRG1, AC092675.2, ENSG00000270776, SLC51A, CDH7, CD86, GARIN3, HSD17B1-AS1, AC092634.4, THEM4, ENSG00000277112, CFAP410, DCP2, PPHLN1, ERO1A, MED10, ADAM32, ENSG00000279530, PARAIL,
CFAP74, TMC6, MIR496, CZIB-DT, ZBTB20-AS1, ZSCAN29, ENSG00000270982, SLC31A1, EBF1, PENK-AS1, PIGR, AF064858.3, AF111169.3, XAB2, PCF11, SMOC2, LAMB2, ENSG00000268643, PLAAT3, RAB1A, ITK, H2BC10, HPS5, CCDC174, CD300LG,
PGAM1P1, LINC01465, ENSG00000223725, LDLRAD3, CIAO2B, DPM1, ENSG00000106540, ZNF577, NCAN, MTR, CAPN13, ENSG00000266648, U47924.2, COQ8B, PLP2, TRIP4, TDRD6, ENSG00000218980, MED20, CD180, AC004466.2, TIGD2, LNX1-AS2, LRATD1, ELMO2,
ENSG00000204003, GLT8D1, CFAP100-DT, NECTIN1-AS1, RPS26, DHRS7, ACACB, CYP2U1, CDC6, PCDHB6, CACNA1F, AC073508.3, DROSHA, ATP5F1A, HSPA5, LHX5, AC093010.2, TMEM101, GLYAT, IMP4, SPRY4, AC005329.3, FASTKD5, H3P36, WDR5B,
CHGB, ENSG00000224543, PPP1CC, LY6D, ENSG00000227468, ZNF28, ENSG00000233457, ASCL5, HIST1H3B, IRAK2, RCE1, LLPH-DT, PNRC1, AL161785.3, CEP170B, GSTK1, MIR4433A, AL031665.2, ENSG00000259753, NAA60, CNIH3, RPF2, TSPAN3, SEL1L3, MIR4772,
IDH3A, CORO7-PAM16, LILRA2, NDUFB7, ENSG00000230695, ZNF473, CYP2D6, DKK1, SNX4, AC137834.2, SESN1, PUS10, TAX1BP1-AS1, RNY4P30, PKP1, DLAT, TOX, SERPINB13, AC012676.3, NF2, CLCN1, MAN2B2, ZNF813, PLEKHA8, CRACD,
RTN4, KANSL3, WWC2, ULBP2, BOLL, MIR6784, AL031709.1, LINC03009, ENSG00000258590, AC068205.2, WDR27, PARK7, MADCAM1, SEC13, ENSG00000255539, RPL9, CSF2RB, AC006058.3, SENCR, ENSG00000270610, TRPM2, ATF5, MIR7850, RN7SL769P, AC068987.2,
ENSG00000255734, ENSG00000281655, TNFRSF13C, CLDN23, C20orf96, COX6A2, RPL5P10, SPATA2, ENSG00000277599, CRYGS, FAM174B, BOLA1, COMMD1, EPN1, ZBTB49, LINC01270, AL135905.1, HEXIM2, ENSG00000248521, RMDN2, TSC22D4, HAPLN4, LOC101928499, MARCHF5, AL357054.3,
PTGER2, FGD1, MSN, UHRF1, BBLN, FNIP1, IRAG1-AS1, AC135178.4, PAX2, TMEM176A, FTH1P6, TEF, NEK3, ZNF689, ZNF485, AP003900.1, AL022328.3, GABRA2, SEMA6B, ENSG00000249996, CPT1B, RNA5-8SP5, BSG, NINJ2, SLC16A2,
ALG5, GRIA4, NXT2, ARC, NUCB1-AS1, ALDOA, LOC100287792, CREBZF, MORN5, HIBADH, DSTNP2, SNHG31, ORMDL2, ST6GAL2, AL035425.2, BRMS1, FERMT1, KNDC1, TLE6, TAFA5, C17orf107, JADE3, PICART1, CNOT3, MRPL2,
BCL11A, MIR600HG, ENSG00000256720, MET, AC133919.1, TPCN1, GTPBP6, PTGES3, ODAD1, RPS6KA1, FZD5, TCP11L1, NBPF9, ZRSR2, COX7CP3, MIR602, TSG101, AC008897.2, ENSG00000272524, SEMA6D, EPHA6, CCDC7, MIR518E, ZC3HAV1, ANLN,
NSD2, ENSG00000240350, IVD, DNAJA4, ENSG00000279300, RNY4, PMS1, MXD4, ERCC4, ENSG00000232882, DENND11, MYDGF, CASK, NDUFAB1P1, PROM1, NDRG4, WDR88, CHPT1, RAB15, OASL2P, SPMIP6, COMMD4, HOMER2, MRPL19, CCDC25,
RBP4, CLN8-AS1, ENSG00000235332, NIPSNAP3B, CLDND1-AS1, FAM110C, SLC30A8, BEX3, MAP3K10, EXOC5, ENSG00000250938, ENSG00000223843, CAPS2, GJD3, KLC3, SPACA6, DHX16, RHPN1, HOXA7, GCOM1, LOC124902596, ARFGEF1, POU2F1, ENSG00000271625, NADSYN1,
NAGA, GOLGA7B-DT, CTSW, TLCD3B, ENSG00000237249, VIRMA, FOXD1, CCDC137P1, SIGMAR1, MIR1915, NACA4P, THUMPD2, CEP128, RBM34, DCUN1D4, CWC22, LHPP, SPPL2A, SUMO1, UCHL1, DGCR6L, NUDCD2, TSPAN4, TTC4, UNC13D,
MORN3, WHSC1L2P, INTS1, PCP4L1, ACSL4, CYB5B, MMP7, MAG, BICRA, SLAMF7, DDIT4L, PFKFB3, ENSG00000237438, PRR18, ACE, DIAPH3, LINC02321, FIBP, RRM2B, PDRG1, Metazoa_SRP, MYEOV, ENSG00000273291, ELOF1, SORBS3,
VTRNA1-3, DAG1, DPYSL4, PSD, ENSG00000276528, ENSG00000233891, ENSG00000279725, ANKRD20A3P, RETSAT, KATNIP, GMPR2, NCBP1, SIDT1, PRCPP1, S100A2, SKIL, AP001099.1, ENSG00000258376, LYPD3, GOLGA1, RAD51AP1, IL2RB, RBM43, NUP35, CLEC1B,
JCAD, ANKRD34B, AL109838.1, SPTSSB, PDK4, PARP14, ENSG00000267269, ENSG00000271099, TNFRSF10B-AS1, AC138811.1, MCM7, ENSG00000176700, GM2A, DHX8, AL354694.1, TCTN3, ENSG00000226933, LINC02307, MYO1D, SEMA4A, ENSG00000255121, LINC00940, POU4F2, RBBP7, CENPN,
PPP4C, ELN-AS1, AL117335.1, ENGASE, IGHD4-23, WNT1, CEBPB-AS1, FAM86EP, MON2, TMEM254, ADISSP, SLC16A14, NOP9, JAML, FOXA2, LOC105378289, MTERF1, AC010641.1, PPM1H, SLC25A3, ENSG00000280130, DEDD2, WNT5A, ZER1, OR2T1,
EPHX4, CDK8, ACTR2, ZBTB40, DUSP23, ENSG00000230290, ZFHX2, SETD6, TRMT10B, DPY19L3, PIWIL4, CLXN, STAG1, CHSY1, CCDC59, SAMD8, LOC100422398, WDR45, ANXA7, TRAF4, SNAPC3, ENSG00000253395, TEPSIN, MIR191, EDEM2,
SKA2, H4C8, ENSG00000233661, POLR3F, YIPF5, ENSG00000255581, ENSG00000259346, ENSG00000231547, PAIP2, ENSG00000275945, POLR1G, DNAH6, APC2, ZSWIM6, ZNF57, ENSG00000245059, CST7, DGLUCY, BTN3A1, ENSG00000283229, ENSG00000275811, SPOCK2, MAP3K21, PRSS42P, LOC101928893,
ZNF789, CHI3L1, NUBP2, RTRAF, SMCO4, CARS1, ZDHHC11, LNPEP, ZSCAN18, ENSG00000235058, LINC01738, CHCHD1, AC010198.1, WDR82, FOXC2, MIEF2, TRDD3, PXK, MNAT1, GTF2I, SLC25A52, GATAD1, BUD23, SLC48A1, ST8SIA6,
STK31, FTO, CREBL2, HNRNPA3P12, ENSG00000232807, MED8, AC087301.1, AP001046.1, TRIM38, MIR6781, ENSG00000214347, ENSG00000236017, USP33, ST6GALNAC1, AL390961.1, YKT6, INVS, MIR5691, ESYT3, SRD5A3-AS1, ENSG00000256987, DCAF17, SLC45A1, NUDT6, BMF,
TRANK1, HSP90B1, ISOC2, ENSG00000269014, UNC119, KCTD10, AL049569.1, ENSG00000256950, ENSG00000270400, ATF1, ENSG00000266149, PGRMC2, RN7SKP188, LRRC8D, TRAJ58, ENSG00000259720, TRAJ14, LINC03042, FAM222B, TYW5, ENSG00000227110, ERCC5, SRSF3, NEMP2-DT, KRT18P4,
ENSG00000267594, TMEM182, ENSG00000244573, LINC01234, PACSIN1, SMOX, PSMD4, ELK1P1, COX14, TOMM5, RPL10P2, PHYHIPL, NFATC1, AL161729.1, PSMC1, TENM2, WFDC1, ENSG00000237265, AC011471.2, MOB2, AC011474.2, RPS13P8, CASTOR3P, MCRIP1, ENSG00000263884,
PTER, ENSG00000260302, CBARP, OLFM3, ENSG00000283529, MIR4799, RLIM, HBP1, JAM2, SPEN-AS1, TTC21A, MFF-DT, SLC38A12, VWA8-AS1, TYW2, ENSG00000223650, PHB2, SORBS1, KLHDC10, MRPS31, DPP4, LRRC43, TMEM70, MAGI2-AS3, NLRP6,
NAIF1, ENSG00000271150, PIWIL2, MRPS17, SHPK, AL136982.7, PPIL6, PIEZO1, NXT1, BRINP2, SPON2, STN1, RB1-DT, LGALS4, AVPR1A, TADA1, Z97200.1, ENSG00000270593, TSPAN15, MIR941-5, ENSG00000269622, AL117378.2, R3HCC1, PKD1, COX20,
PAF1, FARSB, ENSG00000226954, ZNF594-DT, CRYZL2P-SEC16B, PRSS21, RND1, CDC37L1, MRPL18, KIF19, ENSG00000184220, P4HB, LEFTY1, LINC02209, SDAD1P1, ENSG00000269761, TRAJ60, ENSG00000226549, ATP13A2, ENSG00000227725, LGI4, PRKAR1B-AS1, DUOX2, RBFA, RADIL,
AC015468.3, MRGPRX13P, LINC01285, Z97192.3, NUP62CL, RAB37, DEPDC7, ENSG00000279946, PODN, MASP1, TTC5, ENSG00000243479, TRIM50, SMARCD1, SCUBE1-AS2, TEX26-AS1, LOC646665, SYTL2, ENSG00000236816, ENSG00000255045, ATF7IP, YAP1P1, UNC93A, AC025283.2, GNG4,
SIX3-AS1, COPRS, IRF2BP2, POLR3B, PPP1R8, CYP2T3P, DSC3, ENSG00000234076, UTP18, LOC100996696, ENSG00000268510, SLC30A1, CTTNBP2NL, TMEM150C, UBE2Q1, CHDH, FER1L5, THUMPD1, AL353803.4, ENSG00000237980, AC018558.1, ENSG00000279063, KIF1A, ENSG00000264834, RETN,
ENSG00000272710, TTLL12, EIF2B1, RWDD3-DT, ACTG1P25, ENSG00000267640, MACO1, GALNT11, ENSG00000235151, ENSG00000261487, ENSG00000271437, PKN3, CCL5-AS1, MAT2B, NLRP2, SLC30A9, SSR2, TRIM16L, GPR160, YTHDF1, QTMAN, AC034114.2, CNR1, PXDN, ZNF586,
UCHL5, MRPL22, RSPH14, CRACR2A, AC092675.1, GPR37, PHC3, BX640514.1, SLC4A2, BTBD17, MFAP1, LOC124903916, LOC105375297, PEBP4, AC068014.1, ZSCAN20, ENSG00000243974, RPL23AP79, GFM1, IKZF3, AC010336.3, DOK1, GLI1, FARP2, OTUD7B,
KCNT1, TGFBR3, MMP15, NCR3, USP19, RET, STAB2, AKR1E2, AL445685.1, AC006504.7, LOC110467523, LAMP5-AS1, RBM15-AS1, GSDME, ZFR, SLC38A5, AL021707.8, ENSG00000274310, ENSG00000280187, GNPDA1, TM2D2, ZNF85, MTNAP1, TP53RK, ENSG00000259280,
POLD4, RNU1-38P, FGF14, MRPS18C, TDH-AS1, ROM1, ZDHHC2, SNORA14B, ABCA5, ENSG00000215288, RN7SL376P, STAU1, TPM1, CHTF8, NKX1-1, CRYZL2P, HSCB, NDUFAF4, GRK3, AP001107.3, MIR1226, DCXR, ZSCAN1, LACTB, ENSG00000275294,
TVP23CP1, MT3, ENSG00000228685, PPME1, PITPNM2, AC010132.4, ARAF, WDR11-DT, SETD1A, PARVA, CCDC74BP1, HEATR6, TTLL5, UBE2G2, PRADC1, REX1BD, PAAF1, ENSG00000227491, ENSG00000182912, AC008808.1, CCDC102A, AC104350.1, MATN2, UVRAG, AP004609.3,
PARD6G-AS1, RPS14P7, ENSG00000231187, RECQL5, ART2BP, TSSK5P, AL591895.1, ENSG00000273485, GS1-24F4.2, ENSG00000176007, TCEA2, LOC124903852, RWDD2A, DCTN6-DT, CPLX1, LOXHD1, ENSG00000258968, AC087190.2, ENSG00000224334, SNORD27, ENSG00000230299, ETS2, DNAJC21, VPS13A-AS1, ENSG00000240429,
NLRP14, ENSG00000249210, NASP, ENSG00000196593, ENSG00000273724, RANBP3-DT, LOC124903437, TMEM220, NEK4P2, ARID4B, LOC286177, AC008799.2, RBBP9, LDAH, NUP43, ENSG00000248587, CNTNAP5-DT, DYNLT2B, GAB3, LINC-PINT, DLGAP5, EIF1AD, PPCS, LOC729732, AC127029.2,
ENSG00000235051, KCTD4, ACSL3, H2AC13, ENSG00000227925, TTC36-AS1, LMOD1, PLA2G10P1, MIR4655, UBXN6, LOC105370024, RORA-AS1, AC020659.2, GOLGA7, CBY1P1, LCDR, TCP11L2, SCD, ENSG00000280177, AC100775.1, LOC100418959, AKAP17A, SMKR1, C1orf74, EP300,
SANBR, AC026471.3, ZNF3, TECR, IDH2, RPL5, TMEM80, ENSG00000240050, SNX31, CYB5D2, ZNF892, PROS1, ENSG00000273998, ANKDD1A, AC073316.2, KLHL17, UNC45A, PCMTD1, FAM151B, CACNA1H, POMGNT1, MIR3196, CNBD2, PNPO, DOCK10,
ZNF217, ENSG00000228007, RFX5, KPNA4, LIN7C, CYB561D2, ENSG00000283233, ENSG00000254061, JHY, ENSG00000268279, EFHB, AIF1L, ADD3, ENSG00000267174, PSORS1C1, SCP2, ZNF865, ENSG00000231265, ENSG00000234688, NAV2, ARHGEF10, PWP1, C1orf87, ADAT1, DNAJC17,
SLC52A2, MLF1-DT, METRN, PFKP-DT, ENSG00000249572, ENSG00000269026, MIR6126, SMIM5, ENSG00000280389, ODC1, ENSG00000264488, ENSG00000241095, ZFP91P1, AC010504.1, PCGF1, TMEM278, OCEL1, AC104365.3, MTHFD1L, CCR5AS, SATB2-AS1, MIR3667HG, RPTOR, LINC01582, TAF3,
CMC2, CAPZB, AAMP, STEAP4, ENSG00000237955, EML3, TXNDC17, MIR219A1, ZNF132, IRF7, MRPS15, LOC105371430, LDOC1, TMEM38A, NPAT, ZDHHC8BP, SNHG15, FLT3LG, HEBP2, BCAS4, ISLR2, GATA3, RNU6-470P, AC022819.1, MAGED1,
AC008569.1, ENSG00000215571, GATA3-AS1, C1R, ITGB1, RAD23A, CCND3P1, GNB5, DDX41, SPI1, ANKRD62, TSPAN2, ENSG00000275875, RD3, ENSG00000111850, BLZF1, IDI1, PRODH2, PLIN4, ENSG00000230310, ENSG00000253552, FBXO36, KLHDC8A, AC125603.1, SLC38A1,
H3C11, MED30, FAM86B1, TRMT61A, ABCG2, RARS2, BOP1, NFIX, CDH23, MIR141, BIRC2, PIN4, PEAR1, CDC45, KANK2, DDAH1, TMEM243, NELL2, CEMIP2, TNIP2, AL359878.1, CXCL8, P3H2, VPS9D1-AS1, ENSG00000259983,
SCUBE3, ENSG00000257052, ARL14EPL, ENSG00000230192, CHL1, COL8A2, ENSG00000278915, BIN1, BANP, ENSG00000235945, TRMT2B, DYDC1, RRP1, NSFL1C, ARHGEF10L, PLEKHA6, HECW1, CCDC62, AMACR, PPP3CC, SNORA11F, LOC124909446, NOL10, PANX1, ENTPD7,
TSPAN16, FUOM, FRMD6-AS1, MCHR1, ENOSF1, ENSG00000268186, H1-8, AC103719.1, FLNC, LCA5, KCNK12, ENSG00000267048, ENSG00000249669, BCL3, RNU6-2, AC007656.2, ENSG00000225234, FAM242A, PLAC9, RNY4P9, AL365295.1, AGK, BUD31, AC105393.1, ENSG00000248156,
VOPP1, CCT6A, ARRB1, KLHL24, FBXL17, LHX1, XAGE-4, MIR6771, DNAJC6, FBXO39, PRMT6, LINC00620, IQSEC2, SLC41A3, ENSG00000228404, AL118522.1, KCNJ2, ENSG00000243766, C1orf174, AC092920.1, ZFYVE9, CLMB, ENSG00000279432, RNU1-1, ENSG00000249055,
ENSG00000260602, ENSG00000262703, HCAR2, BLVRA, LINC02372, KBTBD3, SOX12, BRK1, LINC01162, RIMKLA, DEMA1, DPH2, ARPP19, IL20RA, ENSG00000235333, GRIN1, SPSB3, AL133372.2, OR13E1P, ASGR2, LINC00945, FAM222A, AP000439.3, ANKRD2, ENSG00000236382,
SNORA21, SPACA5, CHPF, KCNC4, PEX13, BMPR1B, NCALD, CCSER2, GALE, AL133343.1, RNU6-567P, CCDC12, USP48, PCGF3-AS2, ACD, DNAI2, MIR4462, ENSG00000227383, CLCN5, ENSG00000279161, NUDT3, SIRPA, DRG2, MSRA, DIS3L2,
ACER3, GHDC, CGB7, GLMP, MIR193BHG, PDXK, ENSG00000233243, BX539320.1, DSP-AS1, P2RY11, AC099398.1, C3orf62, ZNF730, H4C7, VSTM2A, GRB2, ENSG00000274605, ENSG00000223349, CCDC178, ZNF200, AGL, AP001189.5, MPV17L, ENSG00000232487, EPB41,
AP000919.4, AC120114.2, MAP2K4P1, TCF25, RAPGEF2, ENSG00000249819, CHAF1B, ATRAID, ADAMTS10, MAP1S, MEF2C-AS2, HEATR4, SCFD1, TUBD1, ENSG00000232622, ENSG00000248155, CATSPERZ, RN7SL794P, MIR3912, PHOSPHO1, ASRGL1, ALKBH1, ENSG00000251844, BAP1, NDUFAF8,
CHEK2, SH3GL1, HMGN1P9, C1QA, HTATSF1, GDNF, RN7SL220P, ENSG00000280032, ATF7IP2, OR5BS1, ENSG00000236394, ARFIP1, PHYHIP, ANTXRL, MIR4747, SNORD23, HLA-C, AL133396.2, ETFDH, LILRB1, AC044873.1, SFXN1, PDZRN3, NR3C2, NFYA,
ZNF519, SLC25A31, ENSG00000249679, ENSG00000278324, THOC6, ATP2C1, AC015819.2, TSTD3, SLC7A11, NDUFS5P6, ATP6V0E2, TBC1D10A, RPL38, AL050327.1, ARHGAP30, LOC100130587, PIGS, LARGE2, PRR7, SNORA7A, C22orf42, GAS2L1, STK3, DUSP3, ENSG00000238290,
RPS24, SLC38A7, FOXN4, SUGT1P1, AHI1, AOPEP, GYS1, ERLEC1, AC024575.1, HS3ST3B1, FKBPL, LINC01124, USP20, INTS15, MIRLET7IHG, DRD1, TSSK3, ZNF257, LINC01586, OGA, CHN1, AC123912.2, RPL13AP18, SP5, ENSG00000263345,
ENSG00000279459, ENSG00000258044, PDLIM2, HAPSTR1, TCP1, STEAP3, RBBP5, KCTD7, FBXL3, ENSG00000267383, DGKI, NOD2, EBF4, IL16, AC102953.2, ENPP7P10, AC027682.4, RIN1, SLC44A4, MRPL57P7, ENSG00000237643, BBS2, VAPB, AC074194.1, MATN1-AS1,
CABYR, ENSG00000278938, AL445471.2, MTSS2, CCNL2, NEDD1, RIBC2, MDK, CDKN1A, DTNBP1, ALG9, ENSG00000259389, RNU2-6P, CCNH, RAD51B, AC091849.2, AL109614.1, AC026191.1, ENSG00000231160, MYH16, SLC60A2, CITED4, PDCL, AC103925.1, ENSG00000280211,
RNU6-1028P, MYO15B, LINC02432, LMAN1L, SLC37A4, AP001020.2, LSM2, RAB20, AC073314.1, MTDHP3, THAP2, PGS1, CHD1, SLC26A4, NANOG, JADE1, SLC22A15, HINT2, LINC02550, PNMT, ENSG00000263146, SLC2A1-DT, CDHR5, ENSG00000227540, LINC02504,
AC012103.1, PDGFC, MLH1, H1-10, TIE1, TAB1, MIDN, MIR6860, MYD88, GREM2, PKMYT1, NDUFB1, LOC105274304, LRRC75A, AP001626.1, CREB5, CDC20B, NPEPPS, AQP4, HHLA2, TAB2, ZNF528, LINC01886, GORAB-AS1, OSMR,
AF067845.5, TNS2-AS1, ATP2C2-AS1, AL031587.2, LMNTD2, E2F4, DDX21, ZNF454, TCF19, HYPK, PPP2R3C, CUX1, ERH, EVA1B, FAM13C, ENSG00000272438, ENSG00000235084, ANGEL1, MIR3177, GARRE1, EMG1-1, LOC100288172, MCM2, TEX38, ID1
